# protein-DNA-RNA complex disassembly

Organism: Macaca mulatta
Source: Gene Ontology annotations
Aspect: biological process
Evidence codes: IEA electronic annotation

The disaggregation of a protein-DNA-RNA complex into its constituent components.

Genes annotated directly (1):
- PIF1 (PIF1 5'-to-3' DNA helicase): involved in, IEA

Identifier: GO:0001117
Parent terms: is a protein-DNA-RNA complex organization; is a protein-containing complex disassembly
